KCNIP3 (potassium voltage-gated channel interacting protein 3)
Homo sapiens, ChEA3 tissue library, pancreas

Content: genes co-expressed with the factor in samples of this tissue

Co-expressed genes (300):
COL6A4P1, KCNJ12, ADAM11, CBY2, CHEK2, OSR1, PDP2, SLC6A12, HTR6, SHC3, ICAM5, GINS4, PKD1L1, DFFA, HOXB8, TFAP2A, SEMA3A, NRROS, SIX1, GPSM2, PDE10A, ADI1, ABCA10, RSPO4, MOK,
DLX4, GABRD, GAS1, CGREF1, ALDH7A1, SEH1L, SLC30A3, NKX2-5, ALX4, TTL, FOXD4L1, LRRC3, TBX4, IL27RA, ZNF280A, ADARB1, FEZ2, RP11-64C12.3, RP11-864G5.1, RUMY3, NUF2, DLX1, SPACDR, DHTKD1, WDR12,
NUP155, DOCK11, CUBN, FOXD2, AC018641.7, ERCC2, RP11-819M15.2, ADD2, GRIN2C, METTL8, DUXAP9, SLC5A3, UAP1, SNTB2, LMNTD1, RP11-761N21.2, RPL7P30, CHAF1B, C1QL4, AC007040.11, CDCA7, RP11-312J18.5, HOXB9, DUXAP8, MRPL30,
ISM2, RAB27B, RTTN, ERCC1, SKA1, OTX1, THSD1, COLGALT1, NR2F1, GART, RAET1K, SCO1, GNB3, MYC, MTCYBP21, EPOP, CYP11A1, CCNHP1, AC009487.6, PRRX2, RP11-329A14.1, FERRY3, FAM8A6P, SMIM45, EPHA4,
RP3-497J21.1, RP11-178C3.8, PTCD3, FSD1, STX1B, SPTLC1P1, URB1, ABCG4, BRINP3, UGT1A12P, TPTE2P6, FAM86JP, SLC25A41, CYP27C1, GJC1, NLE1, RP11-331H2.4, FASTKD4, ARMC12, PRRT4, PRAC2, MTND5P1, ZP3, HOXB13, PALD1,
PPARGC1B, RP11-573D15.1, EREG, CYB5B, HMMR, CTD-2516K3.3, ALDH4A1, FAM86C2P, PRPS2, ANKRD27, SPRY4, HK2P1, PHB2, ARMC10, RP11-339B21.8, SLC25A6P5, CCT7P2, ESCO2, HECW1, INTS13, RASGEF1C, RAP2B, NOC3L, RASL10B, XPO5,
MCM7, NFU1P2, BEGAIN, NUP43, PSPC1P1, GOLGA8H, GNE, NDC1, AK4P3, NLN, SHMT1, SP7, RP11-575G13.2, RCAN1, TDGP1, NPAS1, ME2, ALG1L13P, EEF1E1P1, QPCTL, TTK, DBF4B, SCLY, SLC39A10, PFAS,
GPAT3, SH3TC2, DKKL1, PDHA1, UBQLN4P1, GOLGA8K, SGK1, H2AP, DHODH, DNER, SLC47A1, MAP2K2, MMS22L, LOC102724560, YBX1P1, TBC1D3P1, TP53, CDC20P1, ACOT7, SPEM2, ANAPC1, NDC80, CCDC166, LIX1L, RP11-77K12.1,
TRIM65, UHRF2, STAC2, SPDYE12, LIG3, ASPM, CKS1BP3, ADAT2, ELMOD1, MCCC2, L2HGDH, UBE2E3, GINS3, DENND10P1, RP11-101E3.5, SRPK1, NBPF2P, TUBA3E, P2RX5, DHX33, F2R, RP11-78H18.2, AC012512.1, HCN2, MTHFSD,
ALDH8A1, KCNQ4, SF3B3, GNRH1, TUBB8, ACP4, PGAM5, CALB2, PARPBP, ODF2, DLGAP5, RP11-550F7.1, APOBEC3C, KIF14, GMPS, EEF1A1P16, ASMTL, PPIAP9, RFWD3, DTL, RP11-130L8.3, SMS, EEF1A1P4, CASTOR1, TARBP1,
ORC2, ERCC6L, NT5E, ZNF217, ATP2A1, RP11-390K5.1, HASPIN, HNRNPA1P10, RHEBL1, CTD-2554C21.1, UHRF1, ANKRD34B, RPL35P5, ANKRD34A, BUB1, CALML6, WDR75, FAM86GP, HSD17B1P1, FIRRM, RP11-216L13.17, ECT2, SSR4P1, HSP90AB2P, NEK2,
NQO2, DKC1, GEMIN5, MGAT5B, RGS9BP, PTCD2, CDCA2, TUFM, ANKRD13B, FAM86C1P, TRIM55, KIF20B, EXOSC2, NMT2, CEP43, TBC1D3P2, TXLNG, RFC3, WDR3, HSPA8P1, SIX4, LRPPRC, SHCBP1, IGF2BP3, LIPA
